Ets2 (Ets proto-oncogene 2, transcription factor)
Mus musculus, DoRothEA

Confidence scale: A (highest, curated) to E (lowest, predicted from motifs or co-expression)

Confidence A, positive mode of regulation (30):
Csf2, Mmp3, Mmp10, Cdk1, Trp53, Cd163, Fos, Pthlh, Myc, Icam1, Egr1, Tert, Pde7a, Mdm2, Anpep, Erg, Psen1, Vwf, Il12b, Fosl1, Il5, Chrne, Cga, Msr1, Jak3,
Csf3r, Angpt2, Mmp9, Brca1, Fli1
